Organism: Mus musculus
Source: Alliance of Genome Resources disease annotations
Evidence codes: IEA electronic annotation

Associated genes (6):
- Csnk1e (casein kinase 1, epsilon): implicated via orthology, IEA based on HRR25 (Sce)
- Per3 (period circadian clock 3): implicated via orthology, IEA based on PER3 (Hsa)
- Per2 (period circadian clock 2): implicated via orthology, IEA based on PER2 (Hsa)
- Aanat (arylalkylamine N-acetyltransferase): implicated via orthology, IEA based on AANAT (Hsa)
- Csnk1d (casein kinase 1, delta): implicated via orthology, IEA based on CSNK1D (Hsa), HRR25 (Sce)
- Csnk1a1 (casein kinase 1, alpha 1): implicated via orthology, IEA based on HRR25 (Sce)

Further genes annotated to more specific terms (2):
- Cry1 (cryptochrome circadian regulator 1)
- Timeless (timeless circadian clock 1)

Disease: advanced sleep phase syndrome
A sleep disorder that involves an altered circadian rhythm resulting in falling asleep in early evening and awaking very early in the morning.
Identifier: DOID:0050628
Synonyms: circadian rhythm sleep disorders; disturbed nyctohemeral rhythm; disturbed nyctohemeral rhythms; familial advanced sleep-phase syndrome; non 24 hour sleep wake disorder; nonorganic sleep wake cycle disorders
Parent terms: is a autosomal dominant disease; is a sleep disorder; is a Dyssomnias; is a Chronobiology Disorders; is a Occupational Diseases
Child terms with annotated genes: advanced sleep phase syndrome 4 (1); advanced sleep phase syndrome 1 (1); advanced sleep phase syndrome 2 (1); advanced sleep phase syndrome 3 (1); delayed sleep phase syndrome (1)
